NONHSAG019789
Homo sapiens, miEAA, NPInter mature

microRNAs (37):
- hsa-miR-491-3p
- hsa-miR-1298-5p
- hsa-miR-363-5p
- hsa-miR-92b-3p
- hsa-miR-29a-5p
- hsa-miR-539-3p
- hsa-miR-382-5p
- hsa-miR-5688
- hsa-miR-219a-5p
- hsa-miR-370-3p
- hsa-miR-532-3p
- hsa-miR-497-3p
- hsa-miR-424-5p
- hsa-miR-375-3p
- hsa-miR-6835-3p
- hsa-miR-494-3p
- hsa-miR-16-1-3p
- hsa-miR-495-3p
- hsa-miR-378a-5p
- hsa-miR-378c
- hsa-miR-195-3p
- hsa-miR-15b-5p
- hsa-miR-34a-3p
- hsa-miR-367-3p
- hsa-miR-92a-1-5p
- hsa-miR-485-3p
- hsa-miR-25-3p
- hsa-miR-449b-3p
- hsa-miR-144-3p
- hsa-miR-449a
- hsa-miR-503-3p
- hsa-miR-29b-2-5p
- hsa-miR-670-5p
- hsa-miR-493-5p
- hsa-miR-490-3p
- hsa-miR-422a
- hsa-miR-34c-5p
